Organism: Mus musculus
Source: Enrichr library KOMP2 Mouse Phenotypes 2022
Set type: genes associated with a phenotype
Resource: https://www.mousephenotype.org/

Genes (68):
Actrt3, Acvr1b, Adamtsl4, Adarb2, Afg1l, Ano7, Asb4, Bnc1, Atp7a, Brd7, Chp1, Cracd, Csmd3, Dact2, Dnaja2, Dnm1l, Exosc1, Fam107b, Fam167a, Foxj3, Ggps1, Gls2, Gys2, Hnrnph2, Hr,
Hspb8, Il2rb, Itsn2, Kdm8, Klk15, Krtap17-1, Lurap1, Mysm1, Ndufs7, Nedd1, Otogl, Papolg, Pcsk2, Pde6a, Pdia3, Pdik1l, Pgm1, Phactr1, Pkmyt1, Pomk, Prrc2c, Rassf8, Rbms1, Rpl7l1, Rxylt1,
Sack1h, Sdr42e1, Shank1, Shroom2, Slc25a13, Slc35h1, Slc39a10, Sparc, Tbc1d30, Tmprss6, Tpo, Trim45, Tspan11, Usp53, Utp20, Utp4, Vps37a, Wdr11

Set: Abnormal Coat/ Hair Morphology (MP:0000367)
